GO term: pre-mRNA branch point binding
Species: Arabidopsis thaliana
Database: Gene Ontology annotations
Description: Binding to a pre-mRNA branch point sequence, located upstream of the 3' splice site.
Identifier: GO:0045131
Parent terms: is a pre-mRNA binding
Aspect: molecular function
Evidence codes: IEA electronic annotation

Genes annotated directly: enables, IEA (5):
- AT2G04435 (ncRNA)
- U2.6 (ncRNA)
- U2.4 (ncRNA)
- U2.17 (ncRNA)
- AT5G09065 (ncRNA)
